Organism: Gallus gallus
Source: Gene Ontology annotations
Aspect: biological process
Evidence codes: IEA electronic annotation

Genes annotated directly (1):
- INTS9 (integrator complex subunit 9): involved in, IEA

Further genes annotated to more specific terms (150):
FGF16, WFIKKN2, CCBE1, SLIT2, SPG20, FBN1, TMEM53, PROX1, SOX11, SPRY1, A0A8V0YA64, BGN, A0A8V0ZI40, TWSG1, HSP90AB1, CD63, WNT8A, OVOL3, DAB2IP, FBN2, SORL1, VWC2L, CILP, FSTL3, HHEX,
FST, NUMA1, VWC2, CREBBP, ATVR1, ITGB3, TRIM33, SIRT1, ELAPOR2, SKI, SULF1, ADAMTSL2, NR2F2, ATP2B4, SHH, ZNF423, CEP128, SOST, ITGB1, CRB2, HIF1AN, EPN2, SMAD6, PPP1R8, GIPC1,
ZEB2, RBPJ, SFRP4, NOG, SULF2, NGLY1, CER1, NOTCH1, RNF165, PDCD6, SMOC2, GRB10, LEMD3, LOC429249, MPP5, FZD4, GPR155, BMP4, FBXL15, KDR, SKOR1, CREB3L1, TMEM204, PMEPA1, SHISA2,
GREM1, ILK, JCAD, CHRD, SPRY3, SPRY4, SDCBP, LATS1, ZDHHC17, ADGRG1, ITGA3, PRDM16, MMRN2, SPRY2, LRIT3, FERMT1, CYFIP2, DLL1, FKBP8, STUB1, STRAP, CYR61, CD109, CHRDL2, HGS,
WNT3A, ANXA2, ZNF703, PRKCB, SOSTDC1, LDLRAD4, WNT2B, STK11, RBPMS2, SMURF2, HTRA3, CDH5, ROBO1, UBE2O, NREP, CHRDL1, NEDD4, SEMA6A, NOG2, SKIL, LOC693258, AGT, CYFIP1, ZNF451, SNW1,
VEPH1, FGF4, AGTR2, FLCN, CIDEA, LRP2, GPC1, ADAMTS12, GDF5, HIPK2, VASN, SPRED1, PTPN1, TNFAIP6, BAMBI, DSTYK, ADAM17, LATS2, NRP1, SCUBE3, BCL9L, WFIKKN1, EP300, THBS1, CASK

GO term: regulation of cellular response to growth factor stimulus
Any process that modulates the rate, frequency, or extent of a change in state or activity of a cell (in terms of movement, secretion, enzyme production, gene expression, etc.) as a result of a growth factor stimulus.
Identifier: GO:0090287
Parent terms: is a regulation of response to stimulus
Regulates: regulates cellular response to growth factor stimulus
Child terms with annotated genes: regulation of BMP signaling pathway (59); regulation of vascular endothelial growth factor receptor signaling pathway (16); regulation of fibroblast growth factor receptor signaling pathway (18); regulation of neurotrophin TRK receptor signaling pathway (5); negative regulation of cellular response to growth factor stimulus (58); regulation of cellular response to vascular endothelial growth factor stimulus (18); regulation of cellular response to transforming growth factor beta stimulus (55); regulation of cell chemotaxis to fibroblast growth factor (2); regulation of cellular response to hepatocyte growth factor stimulus (1)
